Severe diarrhea
Homo sapiens, DisGeNET, all sources

UMLS: C1443924
Class: Sign or Symptom

Score 0.1 to 0.3 (1):
- UGT1A1 (UDP glucuronosyltransferase family 1 member A1)

Score below 0.1, mostly text-mined (46):
SH2D3A, CD274, KIAA1217, ADM, AGT, AQP3, BRCA1, CFTR, CHGA, CHN1, ABCC2, CTLA4, CYP2A6, CYP3A4, DNASE1L3, DPYD, STX2, ERBB2, ERCC1, FAP, CFH, EPCAM, MTHFR, PC, ABCB4,
TMPRSS15, SLC2A5, SLC6A4, SLC9A3, TTR, UGT1A, VDR, NR4A3, CDK2AP1, CUL3, ABCB11, CES2, AIM2, ABCC5, SLC17A5, UGT1A9, PID1, CHPT1, NBEAL1, DHDDS, PRSS57
